Organism: Danio rerio
Source: FishEnrichr library GO Biological Process 2018
Set type: genes annotated to a Gene Ontology biological process

Genes (17):
dpm1, dpm2, dpm3, mppe1, notum1a, pgap1, pgap2, pgap3, piga, pigb, pigh, pign, pigo, pigv, pigw, pyurf, si:ch73-49o8

Gene set: GPI anchor metabolic process (GO:0006505)
